Organism: Homo sapiens
Source: TransmiR v3, ChIP-seq

Level 1: binding at a predicted promoter (21):
hsa-mir-4440 hsa-mir-6835 hsa-mir-12136 hsa-mir-7-3 hsa-mir-6728 hsa-mir-6752 hsa-mir-4485 hsa-mir-26a-1 hsa-mir-3648-2 hsa-mir-4441 hsa-mir-10396a hsa-mir-1302-10 hsa-mir-2467 hsa-mir-1302-3 hsa-mir-612 hsa-mir-6859-2 hsa-mir-4503 hsa-mir-4793 hsa-mir-5093 hsa-mir-626 hsa-mir-340

Level 2: binding at a promoter supported by high-throughput data (16):
hsa-mir-1278, hsa-mir-1292, hsa-mir-2909, hsa-mir-3121, hsa-mir-3614, hsa-mir-3680-1, hsa-mir-4515, hsa-mir-4774, hsa-mir-4782, hsa-mir-5000, hsa-mir-5001, hsa-mir-591, hsa-mir-6070, hsa-mir-6512, hsa-mir-6859-3, hsa-mir-762

Transcription factor: ZNF608 (zinc finger protein 608)
